negative regulation of T cell extravasation
Sus scrofa, Gene Ontology annotations

Any process that stops, prevents or reduces the frequency, rate or extent of T cell extravasation.

Identifier: GO:2000408
Synonyms: negative regulation of T lymphocyte extravasation; negative regulation of T-cell extravasation; negative regulation of T-lymphocyte extravasation
Parent terms: is a negative regulation of cellular extravasation; is a negative regulation of T cell migration; is a regulation of T cell extravasation
Regulates: negatively regulates T cell extravasation
Aspect: biological process
Evidence codes: IEA electronic annotation

Genes annotated directly (1):
- IL27RA (interleukin 27 receptor subunit alpha): involved in, IEA
